Gene set: MEK1
Organism: Saccharomyces cerevisiae
Source: YeastEnrichr library PPI Hubs BioGRID 2018
Set type: interaction partners of the named gene

Genes (67):
GSF2, SEC17, SOL2, MEK1, MLS1, ATE1, PFK1, BUD6, TYE7, ENT3, MBR1, IDS2, YJR154W, TPK2, CTA1, ASK1, CCW22, RAD54, HOP1, YHR033W, HHT1, PCL10, BCY1, NPA3, LEU4,
ASH1, GLN1, PEP7, NOT3, SIP5, YPL077C, MIL1, ATG19, RIM4, UTR1, YNR064C, RPN1, IMA1, QRI1, SLA1, NAB2, TEM1, RED1, ALY1, BUD27, RCN1, LIA1, ALA1, UME6, MIG1,
FRE8, WWM1, SML1, EFM5, TIF2, HED1, ATG21, GSY2, ABZ1, ARA2, FRT2, ERR3, MLF3, PAC10, NMD3, VHS2, PAH1
